GO term: perinucleolar compartment
Species: Candida parapsilosis CDC317
Database: Gene Ontology annotations
Description: The perinucleolar compartment (PNC) is a subnuclear structure associated with, but structurally distinct from, the nucleolus. The PNC contains large amounts of the heterogeneous nuclear ribonucleoprotein complex (hnRNP) called hnRNP 1 (PTB). Many RNA binding proteins as well as RNA polymerase III transcripts are highly enriched in this compartment. PTB and pol III transcripts are required for the integrity of the PNC.
Identifier: GO:0097356
Synonyms: perinucleolar region
Parent terms: is a cellular anatomical structure; part of nuclear lumen
Aspect: cellular component
Evidence codes: IEA electronic annotation

Genes annotated directly (1):
- CPAR2_805690 (polynucleotide 5'-hydroxyl-kinase): located in, IEA
